Gene set: GOMF_NUCLEASE_INHIBITOR_ACTIVITY
Species: Mus musculus
Database: MSigDB 2026.2.Mm, GO molecular function
Description: nuclease inhibitor activity
Exact source: GO:0140721

Members (9):
Abce1, Brat1, C1qbp, Dffa, Dynll1, Lrrc78, Rnh1, Tmbim6, Ube3d
